Organism: Homo sapiens
Source: Enrichr library GTEx Aging Signatures 2021
Set type: genes differentially expressed between older and younger samples
Resource: https://gtexportal.org/

Up-regulated or higher (250):
LOC100887072, CABCOCO1, UNC13A, ICOSLG, KCNMB2, MUC19, ZG16B, SH2D1A, LOC101928834, CHMP1B2P, TMEM196, LMO3, PPFIA1P1, PRKG2, SLC6A15, TYMSOS, SCTR, PRM2, RXFP1, SCG2, DDX3Y, KLRB1, SOST, RPRML, CD28,
SLC30A3, RPL22P19, CMTM2, SNCB, NBPF4, LNCTAM34A, SLITRK3, CPA3, FGA, ELAVL2, SAMD3, TNFRSF10C, CCBE1, FGB, DPYS, LINC01291, GAPLINC, NLGN4Y, LOC100506474, ARRDC5, ALKAL1, NRG1, CIROZ, OR6L2P, TTTY14,
CPA6, EOMES, KCTD16, UBE2D3P3, SLC4A10, SCGB3A2, FUT9, CLEC4OP, LINC00299, LHFPL1, TPSAB1, SLC14A1, ABCB5, ATRNL1, CMA1, MS4A4E, MIR124-1HG, SCN3A, S100Z, MYL10, GADL1, CBLN2, KRT27, IL5RA, KRT7,
LINC00189, OLIG1, LINC02055, CXCL10, LY6H, PCDH9, FHAD1, FAM153A, OVCH2, PAX1, BRINP1, UNC5B-AS1, EPHA5, LOC100420864, CRHBP, WSCD2, CSNK1A1L, KCNH1, L1TD1, COL24A1, GCSAML, SIGLEC17P, PURPL, KDM5D, SIGLEC8,
ARPP21, NSG2, ADCYAP1, CPSF1P1, LOC101927392, ARL4C, USP9Y, CD69, CDKN2A, JAKMIP2, FAM133A, ENTHD1, TRIM54, OLFM3, ITK, UNC5A, APOA2, C8orf34, SPOCK3, FOLH1, CD40LG, DMP1, APOE, H1-7, ZNF683,
DEFA3, SEPTIN7P10, LINC01450, OMG, COL11A1, HTRA4, MARCHF4, PKD2L1, DPEP3, PCDH10, LRP8-DT, SCUBE1, GPR15, LOC100996333, ZSCAN4, SIRPG, LOC101929532, LOC440895, RAB26, RPS4Y1, DUSP2, APOC1, TXLNGY, SEMA3E, REXO6P,
C1QTNF8, CXCL11, GAGE10, CDH8, TAGLN3, TRIM50, IL7R, LINC02511, LINC02328, RHOXF1-AS1, PPBP, PCDH10-DT, LOC105376291, GDF15, STMN2, PRKY, S1PR5, TMEM130, C4A, ADAM29, DLX2, APOC2, MDS2, PPIAP52, OPALIN,
ITGB2-AS1, LINC02518, LINC02398, CDH10, EIF1AY, NME8, SIRPD, KCNIP1, CCR4, POU3F3, KRT86, CTSW, MS4A2, ESM1, SLC38A11, MYOCD-AS1, LINC00114, ADAMDEC1, ACAN, ZFY-AS1, PARP15, EGF, LOC102724849, AMBP, RPL23AP67,
CLVS2, CCL8, GABRA4, GZMH, FOLR1, LOC339260, HRK, GRIA2, KC6, EPHA6, LRRN3, PYHIN1, ACTG1P25, FRMD7, CTSG, PRM1, GRIA1, TRAT1, MUC7, C8orf34-AS1, MTATP6P11, GJB7, ROBO2, PCLO, FGG,
FRZB, SCIN, DDX43, DNAJC5G, SPMIP8, KHDRBS2, KCNK2, HMGB1P39, PTCHD4, TBC1D3L, CCL3L3, PCDH11X, FAM169BP, RPL13AP11, INSYN2B, ROCK1P1, ARHGAP42-AS1, CACNG7, SHISA2, FEZF1-AS1, HLA-DQB1-AS1, TM4SF19-AS1, POT1-AS1, GBX2, FAM106A

Down-regulated or lower (250):
ABCC11, ABCC8, ACE2, ACTA1, ACTG2, ADAMTS4, ADAMTSL4, ADCYAP1R1, ADGRD1, ADGRG2, ADGRG7, ADIPOQ, ALOXE3, ANKRD45, ANKUB1, APOBEC3B, APOL4, AQP2, ARLNC1, ASTN1, ATP5F1AP3, B3GALT5, BARX1, C11orf91, C5orf47,
CACNA1G, CALCA, CAMP, CASQ1, CBLIF, CCDC169, CCKBR, CCNE1, CCR7, CD177, CDC25A, CEACAM5, CELA2A, CELA3A, CELA3B, CENPA, CHRDL2, CHRNB4, CIDEA, CIDEC, CIMAP1D, CLDN19, CLPS, CNTF, CNTFR-AS1,
CPA2, CPZ, CRISPLD2, CRNN, CTRB1, CTRB2, CYP4B1, DES, DGAT2, DIO3, DIRAS1, DPP6, E2F8, ECE2, ECEL1, EEF1B2P2, EFHB, ELMOD1, EML2-AS1, EMX2, EN2, ENOX1, EPIST, ERC2, F7,
FAM43B, FBLL1, FGFBP1, FMN2, FOXH1, GATA4, GDI2P2, GFPT2, GH1, GHET1, GKN1, GLP2R, GP2, GPD1, GPS2P1, GRASLND, GRIK4, GSDMC, GTF2A1L, HAND1, HAS1, HEPACAM, HEPACAM2, HES6, HIF1A-AS1,
HNRNPA3P12, HPDL, HR, HS6ST2, IFNA20P, IGSF9, IL1R2, IL24, KCNK3, KCNN1, KHSRPP1, KIF14, KLK1, KLK7, KRT13, KRT6A, KRT6B, KRT9, LAD1, LGALS12, LINC00163, LINC01191, LINC01607, LINC01738, LINC01778,
LINC01783, LINC02289, LINC02458, LINC02899, LIPF, LNCOC1, LOC100420114, LOC100422287, LOC101929439, LOC102724594, LOC112267871, LRRC10B, LSAMP, MAP1LC3C, MAP7D2, MDGA2, MISP, MLNR, MMP3, MPHOSPH10P3, MRLN, MT1A, MTNR1A, MUC21, MUC6,
MYBPH, NALF2, NR5A1, NTRK1, NWD2, OR51E2, OR7E14P, OR7E47P, PAPPA2, PATE2, PCK1, PCP4L1, PDK4, PFKFB1, PGA3, PGA5, PGC, PHF21B, PHYHIP, PI15, PITX1, PLA2G1B, PLAAT1, PLCH1, PLIN1,
PNLIP, PNLIPRP1, PPDPFL, PRKCB, PRL, PRSS1, PRSS2, PRSS3, PTPRT, PYURF, QRFP, RAPSN, RASL10B, REG1A, REG1B, REG3A, REG3G, RHCG, RHPN1-AS1, RN7SL181P, RN7SL738P, RNF17, RPE65, RPL13P12, RPL6P20,
RPS26, S100A8, S100A9, S100P, SAXO1, SDC1, SERPIND1, SERPINF2, SERTM1, SERTM2, SGPP2, SIK1, SLC25A18, SLC25A5P5, SLC27A2, SLC27A6, SLC28A2-AS1, SLC2A4, SLC5A1, SLC6A17, SLC6A3, SLC7A10, SNORA73A, SOHLH2, SRL,
STAR, STK33, STON1-GTF2A1L, SYN2, TAC1, TFF1, TGFB2-AS1, TGM3, TGM7, THRSP, TM4SF4, TMEM132C, TMEM52, TMPRSS2, TNC, TP53INP2, TRIB3, UCMA, WFDC10B, WT1, XIST, ZDHHC20P1, ZFP57, ZNRF3-AS1, ZPLD1

Gene list: GTEx BloodVessel 20-29 vs 30-39
